RNA modification
Sus scrofa, Gene Ontology annotations

The covalent alteration of one or more nucleotides within an RNA molecule to produce an RNA molecule with a sequence that differs from that coded genetically.

Identifier: GO:0009451
Parent terms: is a RNA metabolic process; is a macromolecule modification
Child terms with annotated genes: rRNA modification (31); RNA methylation (51); pseudouridine synthesis (19); tRNA modification (88); base conversion or substitution editing (13); mRNA modification (18); oxidative RNA demethylation (3); snRNA modification (7); mitochondrial RNA modification (13); RNA acetylation (1)
Aspect: biological process
Evidence codes: IEA electronic annotation

Genes annotated directly: involved in, IEA (15):
PUSL1, PUS1, TRUB1, PUS10, PUS3, DKC1, RPUSD2, RPUSD3, CDK5RAP1, RPUSD1, PUS7, PUS7L, METTL16, RPUSD4, TRUB2

Further genes annotated to more specific terms (127):
- DUS1L (dihydrouridine synthase 1 like)
- TARBP1 (TAR (HIV-1) RNA binding protein 1)
- GTPBP3 (GTP binding protein 3, mitochondrial)
- TFB1M (transcription factor B1, mitochondrial)
- FTSJ3 (FtsJ RNA 2'-O-methyltransferase 3)
- TRMT44 (tRNA methyltransferase 44 homolog)
- ADAR (adenosine deaminase RNA specific)
- YRDC (yrdC N6-threonylcarbamoyltransferase domain containing)
- NSUN2 (NOP2/Sun RNA methyltransferase 2)
- NSUN3 (NOP2/Sun RNA methyltransferase 3)
- TSR3 (TSR3 ribosome maturation factor)
- CTU1 (cytosolic thiouridylase subunit 1)
- APOBEC1 (apolipoprotein B mRNA editing enzyme catalytic subunit 1)
- DUS2 (dihydrouridine synthase 2)
- FTSJ1 (FtsJ RNA 2'-O-methyltransferase 1)
- MOCS3 (molybdenum cofactor synthesis 3)
- LAGE3 (L antigen family member 3)
- CTU2 (cytosolic thiouridylase subunit 2)
- TYW5 (tRNA-yW synthesizing protein 5)
- ADAD2 (adenosine deaminase domain containing 2)
- DUS4L (dihydrouridine synthase 4 like)
- ELP6 (elongator acetyltransferase complex subunit 6)
- CALN1 (calneuron 1)
- NSUN6 (NOP2/Sun RNA methyltransferase 6)
- ELP1 (elongator acetyltransferase complex subunit 1)
- TRIT1 (tRNA isopentenyltransferase 1)
- MTFMT (mitochondrial methionyl-tRNA formyltransferase)
- ADAD1 (adenosine deaminase domain containing 1)
- SLC35F2 (solute carrier family 35 member F2)
- LOC100516084
- APOBEC2 (apolipoprotein B mRNA editing enzyme catalytic subunit 2)
- QTMAN (queuosine-tRNA mannosyltransferase)
- ADARB1 (adenosine deaminase RNA specific B1)
- LARP7 (La ribonucleoprotein 7, transcriptional regulator)
- A0A8D1IP51
- METTL25B (methyltransferase like 25B)
- FASTKD2 (FAST kinase domains 2)
- DALRD3 (DALR anticodon binding domain containing 3)
- NAF1 (nuclear assembly factor 1 ribonucleoprotein)
- TRMT10A (tRNA methyltransferase 10A)
- TRMT112 (tRNA methyltransferase activator subunit 11-2)
- NSUN5 (NOP2/Sun RNA methyltransferase 5)
- METTL1 (methyltransferase 1, tRNA methylguanosine)
- NOP2 (NOP2 nucleolar protein)
- JMJD6 (jumonji domain containing 6, arginine demethylase and lysine hydroxylase)
- NHP2 (NHP2 ribonucleoprotein)
- TRMT13 (tRNA methyltransferase 13 homolog)
- MPST (mercaptopyruvate sulfurtransferase)
- GON7 (GON7 subunit of KEOPS complex)
- A0A287B0N5
- TRMT6 (tRNA methyltransferase 6 non-catalytic subunit)
- CDKAL1 (CDK5 regulatory subunit associated protein 1 like 1)
- TFB2M (transcription factor B2, mitochondrial)
- RBM47 (RNA binding motif protein 47)
- ELP5 (elongator acetyltransferase complex subunit 5)
- NOP10 (NOP10 ribonucleoprotein)
- GAR1 (GAR1 ribonucleoprotein)
- WDR4 (WD repeat domain 4)
- AICDA (activation induced cytidine deaminase)
- METTL3 (methyltransferase 3, N6-adenosine-methyltransferase complex catalytic subunit)
- ELP4 (elongator acetyltransferase complex subunit 4)
- TPRKB (TP53RK binding protein)
- TRMT5 (tRNA methyltransferase 5)
- SEPSECS (Sep (O-phosphoserine) tRNA:Sec (selenocysteine) tRNA synthase)
- EMG1 (EMG1 N1-specific pseudouridine methyltransferase)
- QTRT1 (queuine tRNA-ribosyltransferase catalytic subunit 1)
- DTWD2 (DTW domain containing 2)
- FBL (fibrillarin)
- THUMPD3 (THUMP domain containing 3)
- MRM1 (mitochondrial rRNA methyltransferase 1)
- ZCCHC4 (zinc finger CCHC-type containing 4)
- ADARB2 (adenosine deaminase RNA specific B2 (inactive))
- HSD17B10 (hydroxysteroid 17-beta dehydrogenase 10)
- WTAP (WT1 associated protein)
- TRMT61B (tRNA methyltransferase 61B)
- ALKBH8 (alkB homolog 8, tRNA methyltransferase)
- BCDIN3D (BCDIN3 domain containing RNA methyltransferase)
- MRM3 (mitochondrial rRNA methyltransferase 3)
- AARS1 (alanyl-tRNA synthetase 1)
- FBLL1 (fibrillarin like rRNA 2'-O-methyltransferase 1)
- TRMT1L (tRNA methyltransferase 1 like)
- A1CF (APOBEC1 complementation factor)
- A0A287A3I4
- MRM2 (mitochondrial rRNA methyltransferase 2)
- METTL14 (methyltransferase 14, N6-adenosine-methyltransferase non-catalytic subunit)
- DIMT1 (DIM1 rRNA methyltransferase and ribosome maturation factor)
- KTI12 (KTI12 chromatin associated homolog)
- TRMT1 (tRNA methyltransferase 1)
- ADAT2 (adenosine deaminase tRNA specific 2)
- BUD23 (BUD23 rRNA methyltransferase and ribosome maturation factor)
- OSGEPL1 (O-sialoglycoprotein endopeptidase like 1)
- MTO1 (mitochondrial tRNA translation optimization 1)
- QTRT2 (queuine tRNA-ribosyltransferase accessory subunit 2)
- TRMT10C (tRNA methyltransferase 10C, mitochondrial RNase P subunit)
- QTGAL (queuosine-tRNA galactosyltransferase)
- NAT10 (N-acetyltransferase 10)
- RAMAC (RNA guanine-7 methyltransferase activating subunit)
- ALKBH1 (alkB homolog 1, histone H2A dioxygenase)
- LOC102166335 (EKC/KEOPS complex subunit LAGE3-like)
- THG1L (tRNA-histidine guanylyltransferase 1 like)
- METTL4 (methyltransferase 4, N6-adenosine)
- TYW3 (tRNA-yW synthesizing protein 3 homolog)
- A0A5G2QJQ4
- CMTR1 (cap methyltransferase 1)
- QNG1 (Q-nucleotide N-glycosylase 1)
- ELP2 (elongator acetyltransferase complex subunit 2)
- ALKBH7 (alkB homolog 7)
- TRMT10B (tRNA methyltransferase 10B)
- P4HTM (prolyl 4-hydroxylase, transmembrane)
- TRMT61A (tRNA methyltransferase 61A)
- DUS3L (dihydrouridine synthase 3 like)
- URM1 (ubiquitin related modifier 1)
- RNMT (RNA guanine-7 methyltransferase)
- DTWD1 (DTW domain containing 1)
- THUMPD1 (THUMP domain containing 1)
- TRMT9B (tRNA methyltransferase 9B (putative))
- TRMU (tRNA mitochondrial 2-thiouridylase)
- METTL15 (methyltransferase like 15)
- TGS1 (trimethylguanosine synthase 1)
- PTCD1 (pentatricopeptide repeat domain 1)
- ELP3 (elongator acetyltransferase complex subunit 3)
- TP53RK (TP53 regulating kinase)
- OSGEP (O-sialoglycoprotein endopeptidase)
- NSUN4 (NOP2/Sun RNA methyltransferase 4)
- METTL6 (methyltransferase 6, tRNA N3-cytidine)
- F1S0K0
- FDXACB1 (ferredoxin-fold anticodon binding domain containing 1)
